secretion of lysosomal enzymes
Bos taurus, Gene Ontology annotations

The controlled release of lysosomal enzymes by a cell.

Identifier: GO:0033299
Parent terms: is a protein secretion
Aspect: biological process
Evidence codes: IBA biological aspect of ancestor

Genes annotated directly (1):
- NAGPA (N-acetylglucosamine-1-phosphodiester alpha-N-acetylglucosaminidase): involved in, IBA
